phosphoribosylanthranilate isomerase activity
Candida dubliniensis CD36, Gene Ontology annotations

Catalysis of the reaction: N-(5-phospho-beta-D-ribosyl)anthranilate = 1-(2-carboxyphenylamino)-1-deoxy-D-ribulose 5-phosphate.

Identifier: GO:0004640
Parent terms: is a intramolecular oxidoreductase activity, interconverting aldoses and ketoses
Aspect: molecular function
Evidence codes: IEA electronic annotation

Genes annotated directly (1):
- TRP3 (bifunctional anthranilate synthase/indole-3-glycerol-phosphate synthase): enables, IEA
